decreased number of elongated microtubule bundles curved around cell end
Schizosaccharomyces pombe, PomBase single-locus phenotype annotations

A physical cellular phenotype observed in the vegetative growth phase of the life cycle in which all detectable microtubules are present in fewer bundles than normal (usually only one or two), and bundles are longer than normal and curved around one or both ends of the cell.

Identifier: FYPO:0006195
Synonyms: decreased number of elongated interphase microtubule bundles curved around cell end; decreased number of elongated microtubule bundles curved around cell end during vegetative growth; decreased number of elongated microtubule bundles curved around cell tip; decreased number of elongated microtubule bundles curved around end of cell; decreased number of elongated MT bundles curved around cell end
Parent terms: is a long curved interphase microtubules; is a abnormal microtubule bundle

Genes whose perturbation gives this phenotype (2):
- alp7 (kinetochore-associated protein Alp7): alp7+ (wild_type, Overexpression, microscopy) PMID:14742702; alp7delta (deletion, microscopy) PMID:16481403
- gtb1 (gamma-tubulin): gtb1-93 (amino_acid_mutation, Not assayed or wild type, cell growth assay) PMID:10749926
